Gene set: Lymphoid interstitial pneumonia
Species: Homo sapiens
Database: Enrichr library DisGeNET
Set type: genes associated with a disease
Resource: https://www.disgenet.org

Genes (13):
BCL6, IGH, VTA1, IL18, TP53, MAPKAP1, CXCL10, CCL5, TGFB1, RPTOR, CDR3, TNPO1, IL6
